3-beta-hydroxysteroid 3-dehydrogenase (NADP+) activity
Canis lupus familiaris, Gene Ontology annotations

Catalysis of the reaction: a 3-betahydroxyl sterol + NADP+ = a 3-oxosterol sterol + NADPH + H+.

Identifier: GO:0000253
Synonyms: 3-keto sterol reductase activity; 3-keto-steroid reductase activity
Parent terms: is a steroid dehydrogenase activity, acting on the CH-OH group of donors, NAD or NADP as acceptor
Child terms with annotated genes: 5-alpha-androstane-3-beta,17-beta-diol dehydrogenase (NADP+) activity (2)
Aspect: molecular function
Evidence codes: IBA biological aspect of ancestor; IEA electronic annotation

Genes annotated directly (2):
- DHRS11 (dehydrogenase/reductase 11): enables, IEA
- HSD17B7 (hydroxysteroid 17-beta dehydrogenase 7): enables, IEA; IBA

Further genes annotated to more specific terms (1):
- HSD17B6 (hydroxysteroid 17-beta dehydrogenase 6)
